Enterovirus Infections
Homo sapiens, Comparative Toxicogenomics Database

Identifier: MESH:D004769

Marker or mechanism genes (6):
- ST3GAL1 (ST3 beta-galactoside alpha-2,3-sialyltransferase 1): PMID 28446605
- COG5 (component of oligomeric golgi complex 5): PMID 28446605
- MGAT5 (alpha-1,6-mannosylglycoprotein 6-beta-N-acetylglucosaminyltransferase): PMID 28446605
- SLC22A4 (solute carrier family 22 member 4): PMID 21641380
- ST3GAL4 (ST3 beta-galactoside alpha-2,3-sialyltransferase 4): PMID 28446605
- COG1 (component of oligomeric golgi complex 1): PMID 28446605
